Disease: mitochondrial DNA depletion syndrome 5
Species: Rattus norvegicus
Database: Alliance of Genome Resources disease annotations
Description: A mitochondrial DNA depletion syndrome that is characterized by infantile onset of hypotonia, progressive neurologic deterioration, a hyperkinetic-dystonic movement disorder, external ophthalmoplegia, deafness, and variable renal tubular dysfunction, and has material basis in autosomal recessive inheritance of homozygous or compound heterozygous mutation in the beta subunit of the succinate-CoA ligase gene on chromosome 13q14.
Identifier: DOID:0080124
Synonyms: mitochondrial DNA depletion syndrome 5 (encephalomyopathic with or without methylmalonic aciduria); MITOCHONDRIAL DNA DEPLETION SYNDROME, ENCEPHALOMYOPATHIC FORM WITH METHYLMALONIC ACIDURIA; mitochondrial DNA depletion syndrome, encephalomyopathic form, with methylmalonic aciduria, autosomal recessive; mitochondrial DNA depletion syndrome, encephalomyopathic form, with or without methylmalonic aciduria, autosomal recessive, SUCLA2-related; MTDPS5; SUCLA2-RELATED CONDITION
Parent terms: is a autosomal recessive disease; is a mitochondrial DNA depletion syndrome; is a mitochondrial encephalomyopathy; is a amino acid metabolic disorder
Evidence codes: IEA electronic annotation

Associated genes (1):
- Sucla2 (succinate-CoA ligase ADP-forming subunit beta): implicated via orthology, IEA based on SUCLA2 (Hsa), Sucla2 (Mmu)
